GO term: RNA 5'-cap (guanine-N7)-methylation
Species: Aspergillus nidulans FGSC A4
Database: Gene Ontology annotations
Description: The process whereby a guanine in 5-cap is methylated at the N7 position of guanine.
Identifier: GO:0106005
Parent terms: is a RNA (guanine-N7)-methylation; part of 7-methylguanosine RNA capping
Aspect: biological process
Evidence codes: IEA electronic annotation

Genes annotated directly (1):
- abd1 (mRNA (guanine-N7)-methyltransferase): involved in, IEA
